# PMC6547541-13059 2019 1713 MOESM2 ESM.xlsx-PageRank DN-Unnamed 38

Organism: Homo sapiens
Source: Enrichr library Rummagene signatures
Set type: gene sets mined from supplementary tables of open-access papers
Resource: https://rummagene.com/

Labelled down (160):
CRTC2, DNAJC2, E2F1, EIF2AK4, ELP1, EP300, ERP29, ESR1, F2, F2RL1, FBXW11, FGF10, FZD5, GREM2, HGS, HIF1A, HMGA1, HNRNPA0, HNRNPAB, HNRNPUL1, HSF1, IGF2, IRAK1, IREB2, IRF6,
ITGA6, JUN, KANK2, KAT5, KDM5C, KHSRP, LEFTY1, LEPR, LSM14A, MAP3K5, MECP2, MED1, MED10, MED31, MEGF8, MET, MKKS, MN1, MNAT1, MNT, MPV17L2, MRTFA, MTA2, MTG1, MYBL2,
NAA60, NACC1, NCOA2, NEDD4L, NFKBIB, NKX6-1, NME1-NME2, NME2, NME2P1, NOS1, NPAS2, NPNT, NR2F2, NR2F6, NR5A2, NSD3, NUP85, P2RY1, PBX1, PDPK1, PDPK2P, PFDN1, PINK1, PIR, PIWIL2,
PLA2G10, PLA2G1B, POLDIP3, POLR2H, POU2AF1, PRCC, PRKD2, PRKDC, PROX1, PRR13, PTK2B, PTPA, PTPN22, RAF1, RBM14, RBM14-RBM4, RBM15B, RBM39, RBPJ, RGS2, RLIM, RNF25, RNF41, RNH1, RPL7,
RPL9, RPS2, RPS6KB2, RTF1, RUVBL2, S1PR1, SATB1, SCAP, SCRT1, SCRT2, SETD1B, SFPQ, SIRT7, SIX3, SLC9A1, SMAD1, SMARCA2, SMARCB1, SMARCD1, SMARCD3, SMG5, SMO, SMYD3, SNRPA, SOX8,
SPRED2, SRPK1, SSB, STAT1, STK16, STRAP, TAF15, TBL1X, TBL1Y, TCF3, TFE3, TFPT, TGIF2, THRAP3, TICAM1, TIPARP, TNFRSF1B, TNIP2, TOP1, TRADD, TRAF7, TRIB2, TRIM24, TRIM38, TRIM62,
TRIM8, USP16, USP21, WWC1, ZBTB16, ZBTB7A, ZFHX3, ZNF524, ZNF629, ZNF655

Study: PMC6547541
